delayed wound healing
Mus musculus, Mouse Genome Informatics, Mammalian Phenotype annotations of single-gene genotypes

longer time requirement for the ability to self-repair and close wounds than normal

Identifier: MP:0002908
Parent terms: is a abnormal wound healing

Genes whose perturbation gives this phenotype (51):
- Rac2 (Rac family small GTPase 2): Rac2<tm1Mddw>/Rac2<tm1Mddw> PMID:18068132
- Ddr2 (discoidin domain receptor family, member 2): Ddr2<tm1Kln>/Ddr2<tm1Kln> PMID:11375938
- Esr2 (estrogen receptor 2 (beta)): Esr2<tm1Mma>/Esr2<tm1Mma> PMID:20733032
- Slpi (secretory leukocyte peptidase inhibitor): Slpi<tm1Smw>/Slpi<tm1Smw> PMID:11017147
- Cpb2 (carboxypeptidase B2): Cpb2<tm1Jcmm>/Cpb2<tm1Jcmm> PMID:14521589
- Il6 (interleukin 6): Il6<tm1Kopf>/Il6<tm1Kopf> PMID:20483735
- Lgals7 (lectin, galactose binding, soluble 7): Lgals7<tm1Ijmfp>/Lgals7<tm1Ijmfp> PMID:18829868
- Ppard (peroxisome proliferator activator receptor delta): Ppard<tm1Wwah>/Ppard<+> PMID:11514592
- Sorbs3 (sorbin and SH3 domain containing 3): Sorbs3<tm1Kiok>/Sorbs3<tm1Kiok> PMID:20361963
- Ier3 (immediate early response 3): Ier3<tm1Mxw>/Ier3<tm1Mxw> PMID:19923449
- Mmp3 (matrix metallopeptidase 3): Mmp3<tm1Mrl>/Mmp3<tm1Mrl> PMID:10450741
- Sparc (secreted acidic cysteine rich glycoprotein): Sparc<tm1Hwe>/Sparc<tm1Hwe> PMID:11532190
- Aimp1 (aminoacyl tRNA synthetase complex-interacting multifunctional protein 1): Aimp1<Gt(OST58507)Lex>/Aimp1<Gt(OST58507)Lex> PMID:15681823
- Lypd3 (Ly6/Plaur domain containing 3): Lypd3<tm1(KOMP)Vlcg>/Lypd3<tm1(KOMP)Vlcg> PMID:27169360
- Penk (preproenkephalin): Penk<tm1Dwp>/Penk<tm1Dwp> PMID:11172058
- Nos2 (nitric oxide synthase 2, inducible): Nos2<tm1Mrl>/Nos2<tm1Mrl> PMID:9486966
- Sdc1 (syndecan 1): Sdc1<tm1Cma>/Sdc1<tm1Cma> PMID:12414997
- Dst (dystonin): Dst<tm1Efu>/Dst<tm1Efu> PMID:7736575
- Il22 (interleukin 22): Il22<tm1Vlcg>/Il22<tm1Vlcg> PMID:23223145
- Prkch (protein kinase C, eta): Prkch<tm1Cda>/Prkch<tm1Cda> PMID:12750259
- Ccl2 (C-C motif chemokine ligand 2): Ccl2<tm1Rol>/Ccl2<tm1Rol> PMID:11485904
- Dysf (dysferlin): Dysf<tm1.1Mdcb>/Dysf<tm1.1Mdcb> PMID:30292141
- Npl (N-acetylneuraminate pyruvate lyase): Npl<em1Avps>/Npl<em1Avps> PMID:37390204
- Ppara (peroxisome proliferator activated receptor alpha): Ppara<tm1Gonz>/Ppara<tm1Gonz> PMID:11514592
- Mmp13 (matrix metallopeptidase 13): Mmp13<tm1Jdar>/Mmp13<tm1Jdar> PMID:19590036
- Ccm2l (cerebral cavernous malformation 2-like): Ccm2l<tm1Mlkn>/Ccm2l<tm1Mlkn> PMID:22898778
- Ppm1a (protein phosphatase 1A, magnesium dependent, alpha isoform): Ppm1a<tm1.1Xya>/Ppm1a<tm1.1Xya> PMID:21990361
- Ankrd1 (ankyrin repeat domain 1): Ankrd1<tm1.2Jmda>/Ankrd1<tm1.2Jmda> PMID:25452119
- Trp53 (transformation related protein 53): Trp53<tm1Ldo>/Trp53<+> PMID:11780111
- Sdc2 (syndecan 2): Sdc2<tm1d(KOMP)Wtsi>/Sdc2<tm1d(KOMP)Wtsi> PMID:30952866
- Anxa1 (annexin A1): Anxa1<tm1Rjf>/Anxa1<tm1Rjf> PMID:23241962; Anxa1<tm1Rjf>/Anxa1<tm1Rjf> PMID:19805119
- Spp1 (secreted phosphoprotein 1): Spp1<tm1Rit>/Spp1<tm1Rit> PMID:17211411
- Lepr (leptin receptor): Lepr<db>/Lepr<db> PMID:22609345
- Clic4 (chloride intracellular channel 4): Clic4<tm1.1Yus>/Clic4<tm1.1Yus> PMID:22613027
- B4galt1 (UDP-Gal:betaGlcNAc beta 1,4- galactosyltransferase, polypeptide 1): B4galt1<tm1Yiw>/B4galt1<tm1Yiw> PMID:15039218
- Sdc4 (syndecan 4): Sdc4<tm1Goe>/Sdc4<tm1Goe> PMID:11160142; Sdc4<tm1Goe>/Sdc4<+> PMID:11160142
- Skp2 (S-phase kinase-associated protein 2): Skp2<tm1Kin>/Skp2<tm1Kin> PMID:11818378
- Lum (lumican): Lum<tm1Wwk>/Lum<tm1Wwk> PMID:10644720
- Fgf2 (fibroblast growth factor 2): Fgf2<tm1Bas>/Fgf2<tm1Bas> PMID:9576942
- Cdkn1b (cyclin dependent kinase inhibitor 1B): Cdkn1b<tm1Jro>/Cdkn1b<tm1Jro> PMID:11565035
- Krt6a (keratin 6A): Krt6a<tm1Der>/Krt6a<tm1Der> PMID:10866680
- Ncoa6 (nuclear receptor coactivator 6): Ncoa6<tm1Hhs>/Ncoa6<+> PMID:15143190
- Cd44 (CD44 antigen): Cd44<tm1Mak>/Cd44<tm1Mak> PMID:16816384
- Pgf (placental growth factor): Pgf<tm1Pec>/Pgf<tm1Pec> PMID:11329059
- Hspb1 (heat shock protein family B (small) member 1): Hspb1<tm1.1Jdn>/Hspb1<tm1.1Jdn> PMID:24143227
- Mmp9 (matrix metallopeptidase 9): Mmp9<tm1Tvu>/Mmp9<tm1Tvu> PMID:19590036
- Cxcr2 (C-X-C motif chemokine receptor 2): Cxcr2<tm1Mwm>/Cxcr2<+> PMID:10951241; Cxcr2<tm1Mwm>/Cxcr2<tm1Mwm> PMID:10951241
- Tlr3 (toll-like receptor 3): Tlr3<tm1Flv>/Tlr3<tm1Flv> PMID:21317384
- Tgfbi (transforming growth factor, beta induced): Tgfbi<em1Yaou>/Tgfbi<em1Yaou> PMID:32029872
- Egr1 (early growth response 1): Egr1<tm1Jmi>/Egr1<tm1Jmi> PMID:19679873
- Prss8 (serine protease 8 (prostasin)): Prss8<tm1.1Bug>/Prss8<tm1.1Bug> PMID:24706745
